Organism: Homo sapiens
Source: Probes & Drugs

Targets (7):
- ALOX15 (arachidonate 15-lipoxygenase): biochemical pActivity 4.4
- CYP3A4 (cytochrome P450 family 3 subfamily A member 4): biochemical pActivity 4.6
- HIF1A (hypoxia inducible factor 1 subunit alpha): biochemical pActivity 4.1
- HPGD (15-hydroxyprostaglandin dehydrogenase): biochemical pActivity 5.0
- HSD17B10 (hydroxysteroid 17-beta dehydrogenase 10): biochemical pActivity 4.6
- KMT2A (lysine methyltransferase 2A): biochemical pActivity 4.55
- MEN1 (menin 1): biochemical pActivity 4.55

Compound: CLOROPHENE
